naringenin-chalcone synthase activity
Dictyostelium discoideum, Gene Ontology annotations

Catalysis of the reaction: 3 malonyl-CoA + 4-coumaroyl-CoA = 4 CoA + naringenin chalcone + 3 CO2.

Identifier: GO:0016210
Parent terms: is a acyltransferase activity, transferring groups other than amino-acyl groups
Aspect: molecular function
Evidence codes: EXP inferred from experiment; IEA electronic annotation

Genes annotated directly (2):
- stlA (beta-ketoacyl synthase family protein): enables, IEA
- stlB (beta-ketoacyl synthase family protein): enables, EXP PMID:16906151; IEA
